Organism: Homo sapiens
Source: Harmonizome dataset Sanger Dependency Map Cancer Cell Line Proteomics
Set type: cell line
Association: gene-cell line associations by differential expression of genes across cell lines
Measurement: protein expression by mass spectrometry

Higher abundance (99):
- SUMF2 (sulfatase modifying factor 2)
- ISG15 (ISG15 ubiquitin like modifier)
- P4HB (prolyl 4-hydroxylase subunit beta)
- ABCC1 (ATP binding cassette subfamily C member 1 (ABCC1 blood group))
- LNPEP (leucyl and cystinyl aminopeptidase)
- SOD2 (superoxide dismutase 2)
- PIGK (phosphatidylinositol glycan anchor biosynthesis class K)
- NIPSNAP3A (nipsnap homolog 3A)
- MFF (mitochondrial fission factor)
- DDX60 (DExD/H-box helicase 60)
- CKAP2 (cytoskeleton associated protein 2)
- STAT1 (signal transducer and activator of transcription 1)
- EPHX1 (epoxide hydrolase 1)
- STX16 (syntaxin 16)
- GINS1 (GINS complex subunit 1)
- SP100 (SP100 nuclear body protein)
- VAC14 (VAC14 component of PIKFYVE complex)
- MARK2 (microtubule affinity regulating kinase 2)
- NADK2 (NAD kinase 2, mitochondrial)
- GFER (growth factor, augmenter of liver regeneration)
- TTYH3 (tweety family member 3)
- SDHA (succinate dehydrogenase complex flavoprotein subunit A)
- SFT2D3 (SFT2 domain containing 3)
- CPA4 (carboxypeptidase A4)
- QSER1 (glutamine and serine rich 1)
- SDE2 (spliceosome associated SDE2)
- TYMP (thymidine phosphorylase)
- PIGS (phosphatidylinositol glycan anchor biosynthesis class S)
- ZBTB18 (zinc finger and BTB domain containing 18)
- MX1 (MX dynamin like GTPase 1)
- AGRN (agrin)
- B2M (beta-2-microglobulin)
- SNAP29 (synaptosome associated protein 29)
- HLA-A (major histocompatibility complex, class I, A)
- SH2D3C (SH2 domain containing 3C)
- GPC1 (glypican 1)
- HAUS8 (HAUS augmin like complex subunit 8)
- IFIT3 (interferon induced protein with tetratricopeptide repeats 3)
- ALPI (alkaline phosphatase, intestinal)
- SLC25A1 (solute carrier family 25 member 1)
- OAS3 (2'-5'-oligoadenylate synthetase 3)
- SIL1 (SIL1 nucleotide exchange factor)
- SDF2 (stromal cell derived factor 2)
- SUN2 (Sad1 and UNC84 domain containing 2)
- NEU1 (neuraminidase 1)
- FKBP9 (FKBP prolyl isomerase 9)
- LAMA5 (laminin subunit alpha 5)
- CLSPN (claspin)
- LEMD2 (LEM domain nuclear envelope protein 2)
- HLA-B (major histocompatibility complex, class I, B)
- DECR2 (2,4-dienoyl-CoA reductase 2)
- IFIT1 (interferon induced protein with tetratricopeptide repeats 1)
- ACADVL (acyl-CoA dehydrogenase very long chain)
- JAM3 (junctional adhesion molecule 3)
- PBXIP1 (PBX homeobox interacting protein 1)
- CAVIN2 (caveolae associated protein 2)
- MICALL1 (MICAL like 1)
- CDC42EP1 (CDC42 effector protein 1)
- ITPR1 (inositol 1,4,5-trisphosphate receptor type 1)
- EMC9 (ER membrane protein complex subunit 9)
- IFI35 (interferon induced protein 35)
- POFUT1 (protein O-fucosyltransferase 1)
- HLA-G (major histocompatibility complex, class I, G)
- GUSB (glucuronidase beta)
- ALDH3A2 (aldehyde dehydrogenase 3 family member A2)
- ATF4 (activating transcription factor 4)
- TAF12 (TATA-box binding protein associated factor 12)
- SPECC1L (sperm antigen with calponin homology and coiled-coil domains 1 like)
- TAPBP (TAP binding protein)
- INTS3 (integrator complex subunit 3)
- TAP1 (transporter 1, ATP binding cassette subfamily B member)
- HSD17B4 (hydroxysteroid 17-beta dehydrogenase 4)
- FKBP2 (FKBP prolyl isomerase 2)
- SLC35F6 (solute carrier family 35 member F6)
- DPY19L1 (dpy-19 like C-mannosyltransferase 1)
- PTPN1 (protein tyrosine phosphatase non-receptor type 1)
- HINT2 (histidine triad nucleotide binding protein 2)
- MED22 (mediator complex subunit 22)
- TMCO1 (transmembrane and coiled-coil domains 1)
- TRIOBP (TRIO and F-actin binding protein)
- TAP2 (transporter 2, ATP binding cassette subfamily B member)
- PDIA3 (protein disulfide isomerase family A member 3)
- ATP2C1 (ATPase secretory pathway Ca2+ transporting 1)
- ERAP1 (endoplasmic reticulum aminopeptidase 1)
- OGDH (oxoglutarate dehydrogenase)
- GPAA1 (glycosylphosphatidylinositol anchor attachment 1)
- HLA-H (major histocompatibility complex, class I, H (pseudogene))
- TREX1 (three prime repair exonuclease 1)
- DHRS4 (dehydrogenase/reductase 4)
- EIF2AK2 (eukaryotic translation initiation factor 2 alpha kinase 2)
- HIBADH (3-hydroxyisobutyrate dehydrogenase)
- DAGLB (diacylglycerol lipase beta)
- TMX4 (thioredoxin related transmembrane protein 4)
- SYNE2 (spectrin repeat containing nuclear envelope protein 2)
- LOC105377329 (uncharacterized LOC105377329)
- TFRC (transferrin receptor)
- ERCC6 (ERCC excision repair 6, chromatin remodeling factor)
- UGGT1 (UDP-glucose glycoprotein glucosyltransferase 1)
- NENF (neudesin neurotrophic factor)

Lower abundance (99):
PSMG2 VPS35 SUZ12 GSTP1 IRF6 RAD51C GCFC2 TTC38 MED29 SPINT2 NLRP2 ANO10 NFYB GSKIP ETFA BRI3 TBCE PPAT NUBP1 ATP2A3 GTF3C5 CISD1 EIF5B ARMC6 FADS1
MAGED2 FMNL2 LRWD1 UPF3B CBLB ZSWIM8 POLD3 APOA1 SART3 PLCG1 HSBP1 APBB1 PTPRC ZFAND6 MTFP1 PODXL2 PAF1 MBLAC2 USP13 NDUFAF4 ATP2A1 KDM1A DYNLL2 FCF1 PDCD2L
SACK1D CCDC86 CARS2 LIG3 QPRT DACT3 RNF181 PAAF1 B4GALNT1 PPP1R3D ORC2 CENPH IDI1 BIRC5 GET4 BUB1B ANAPC4 MRFAP1 JMJD6 PRPS1 IGF2BP3 SNRPC DNAJA2 CIB1 PPP1CC
SORL1 TRIM33 C1QTNF6 TRMU SERPIND1 SLN SPAG5 POLA1 TMEM126B CCNB2 XTBD1 ZBTB32 REPIN1 COL1A1 OXR1 CCDC43 ARHGEF34P IPO5 STRBP OR8B8 CLDN12 THUMPD3 PPP2R2A SETD2

Gene set: NCI-H596
cell line derived from Non-Small Cell Lung Carcinoma Tumour (Cell Model Passports, SIDM01127)
Link: https://cellmodelpassports.sanger.ac.uk/passports/SIDM01127
